GO term: exploration behavior
Species: Rattus norvegicus
Database: Gene Ontology annotations
Description: The specific behavior of an organism in response to a novel environment or stimulus.
Identifier: GO:0035640
Synonyms: exploration behaviour; exploratory behavior; exploratory behaviour
Parent terms: is a behavior
Child terms with annotated genes: locomotory exploration behavior (25)
Aspect: biological process
Evidence codes: IDA direct assay; IEA electronic annotation; IEP expression pattern; IMP mutant phenotype; ISO sequence orthology; ISS sequence or structural similarity

Genes annotated directly (9):
- Shank2 (SH3 and multiple ankyrin repeat domains 2): involved in, ISS; ISO
- Eif4a3 (eukaryotic translation initiation factor 4A3): involved in, IEP PMID:22982623
- Htr1a (5-hydroxytryptamine receptor 1A): involved in, ISS; ISO
- Crhr1 (corticotropin releasing hormone receptor 1): acts upstream of or within, ISO | involved in, IEA
- Ntsr2 (neurotensin receptor 2): involved in, IDA PMID:32623746
- Abat (4-aminobutyrate aminotransferase): involved in, IMP PMID:8788866
- Jph3 (junctophilin 3): involved in, IEA; ISO
- Ptpn5 (protein tyrosine phosphatase, non-receptor type 5): involved in, IDA PMID:17008368
- Lrrk2 (leucine-rich repeat kinase 2): involved in, IEA; ISO

Genes annotated directly: acts upstream of or within, ISO (25):
Abl2, Hspa12a, Brinp3, Lmo3, Chl1, Atxn3, Abcb1b, Abtb3, Abcc1, Vps13a, Lrrtm1, Lmo1, Itga3, Kcnq2, Abcb1a, Dcaf11, Minar2, Comt, Naglu, Brinp1, Gip, Ndp, Gabrb3, Kmt2a, Chrna4

Genes annotated directly: involved in, ISO (5):
Slc1a1, Agtr2, Nog, Chrd, Shank3

Further genes annotated to more specific terms (22):
Gad1, Npy2r, Atp1a2, Crh, Drd4, Lsamp, Dpp4, Crbn, Slc4a7, Ube3a, Dlg4, Slc4a10, Apoe, Tnr, Grn, Bloc1s6, Myg1, Prkce, Tuba1a, Nlgn2, Penk, Fmr1
